Organism: Homo sapiens
Source: DIANA-TarBase v9

Targets supported by HITS-CLIP (7):
- CAND1 (cullin associated and neddylation dissociated 1)
- FLRT2 (fibronectin leucine rich transmembrane protein 2)
- MAP1B (microtubule associated protein 1B)
- MSH6 (mutS homolog 6)
- NR4A2 (nuclear receptor subfamily 4 group A member 2)
- PTPRZ1 (protein tyrosine phosphatase receptor type Z1)
- RAD54L2 (RAD54 like 2)

microRNA: hsa-miR-4528
